Organism: Homo sapiens
Source: GenCC gene-disease validity submissions

Genes (1):
- BLVRA (biliverdin reductase A): limited (autosomal dominant, Ambry Genetics); moderate (autosomal recessive, ClinGen) PMID:8631357 PMID:19580635; limited (unknown, Labcorp Genetics (formerly Invitae)) PMID:19580635 PMID:21278388; supportive (autosomal dominant, Orphanet) PMID:21278388; 1 more

Disease: hyperbiliverdinemia
Identifier: MONDO:0013595
